# LS180

Organism: Homo sapiens
Source: Enrichr library DepMap WG CRISPR Screens Sanger CellLines 2019
Set type: genes whose CRISPR knockout reduces the fitness of a cancer cell line
Resource: https://depmap.org/

Genes (208):
ACLY, ACTB, ANKRD49, ARFRP1, ASCC3, ATP5F1B, ATP5F1C, ATP5PB, ATP5PO, BCS1L, BMPR2, BNIP3, BRAP, C12orf75, CAD, CBX3, CCNC, CDAN1, CEP350, CFAP20, CKS2, COP1, COX20, COX6B1, COX6C,
COX7C, CSTF1, CTAG1B, CTNNB1, CTPS1, CYC1, DCLRE1B, DCTN4, DDA1, DDX3X, DEFB103B, DEFB129, DHODH, DHPS, DMXL1, DNAJC11, DNAJC9, DPY30, DSTN, DTWD1, EEF1G, EIF4G2, ERCC6L, ESCO2, EXOG,
EXOSC1, FABP5, FNTB, FPGS, FTSJ3, GART, GET3, GFPT1, GTF2H2, GTF2H4, GTF3C3, GTF3C4, GTF3C5, H2AB1, H2BC21, H2BC5, H3C15, HEMK2, HEPN1, HIGD2A, HSD17B10, HUWE1, IFNA21, IL9R, IMMT,
IMPDH2, IPO7, ISY1-RAB43, JTB, KCTD9, KIF14, KNTC1, KRAS, KRT81, KRTAP19-6, KRTAP5-8, KRTAP9-2, LAGE3, LLPH, LYRM2, MAD2L1BP, MALL, MBTPS1, MBTPS2, MCTS1, MDM2, MDM4, MICOS10, MIOS, MIS18BP1,
MNAT1, MRE11, MRGBP, MRPS25, MT1A, MT1B, MT1H, MTHFD1, MTX2, MVD, MYLIP, NARS2, NOP9, OLA1, PDCL2, PELO, PFN1, PGM3, PIK3CA, PIK3R4, POLR1D, POLR1E, PPIL1, PPM1D, PRCC,
PRKRIP1, PRPF39, PSMC5, PTMS, RAB10, RAB6A, RAD51D, RBM18, RBM28, RBM48, RFK, RGP1, RGS13, RIC1, RPL10, RPL22L1, RPN1, RTEL1, SASS6, SCAP, SHOC2, SHQ1, SLC25A5, SLC4A7, SMS,
SNAP23, SNX13, SREBF1, SRPRB, STEEP1, STIL, SUCLA2, SUPT4H1, SUZ12, SYNCRIP, TAF1D, TAFAZZIN, TAX1BP3, TCEAL7, TCERG1, THG1L, TIMM29, TMEM242, TMEM258, TMX2, TOMM20, TPRKB, TPTE2, TRIP13, TRNAU1AP,
TTC19, TTC4, TTC7A, TTF1, TTF2, TUBB8, TUBE1, UBE2S, UBE2W, UMPS, UQCRB, UQCRC2, UROD, USP7, UVRAG, VCF2, VMA22, VTI1B, WAC, WDR24, WRN, XRCC2, YWHAE, YWHAZ, ZC3H18,
ZMAT5, ZNF141, ZNF273, ZNF285, ZNF479, ZNF519, ZNF85, ZRSR2
